Entrapment neuropathy
Homo sapiens, Human Phenotype Ontology gene annotations

Malfunction of a peripheral nerve resulting from mechanical compression of the nerve roots from internal or external causes and leading to a conduction block or axonal loss.

Identifier: HP:0012181
Parent terms: is a Peripheral neuropathy
Child terms with annotated genes: Constrictive median neuropathy (17)

Genes with this phenotype in their diseases (1):
- CA2 (carbonic anhydrase 2): Osteopetrosis with renal tubular acidosis (ORPHA:2785, very rare)

Further genes annotated to more specific terms (17):
COMP, SAA1, ADAMTSL2, GPR101, LTBP3, FBN1, B2M, ARSB, LMNA, GNAS, GNPTAB, SH3TC2, AIP, GSN, CCND1, IDUA, TTR
